PMC7060963-395 2020 784 MOESM3 ESM.xlsx-Down CH HF-Gene ID
Homo sapiens, Enrichr library Rummagene signatures

Study: PMC7060963
Set type: gene sets mined from supplementary tables of open-access papers
Resource: https://rummagene.com/

Labelled down (70):
- ACAA2 (acetyl-CoA acyltransferase 2)
- ACSM5 (acyl-CoA synthetase medium chain family member 5)
- ADCY8 (adenylate cyclase 8)
- ADRA1B (adrenoceptor alpha 1B)
- ANGPT1 (angiopoietin 1)
- AVPR1A (arginine vasopressin receptor 1A)
- C1QTNF4 (C1q and TNF related 4)
- CELSR3 (cadherin EGF LAG seven-pass G-type receptor 3)
- COL6A6 (collagen type VI alpha 6 chain)
- CPEB3 (cytoplasmic polyadenylation element binding protein 3)
- CPN2 (carboxypeptidase N subunit 2)
- DCAF12L1 (DDB1 and CUL4 associated factor 12 like 1)
- DCAF12L2 (DDB1 and CUL4 associated factor 12 like 2)
- DECR1 (2,4-dienoyl-CoA reductase 1)
- DGAT2 (diacylglycerol O-acyltransferase 2)
- DGLUCY (D-glutamate cyclase)
- DHRS7C (dehydrogenase/reductase 7C)
- ECH1 (enoyl-CoA hydratase 1)
- ECI1 (enoyl-CoA delta isomerase 1)
- EFEMP1 (EGF-like fibulin extracellular matrix protein 1)
- EPB41L4B (erythrocyte membrane protein band 4.1 like 4B)
- FITM1 (fat storage inducing transmembrane protein 1)
- FKBP4 (FKBP prolyl isomerase 4)
- GNMT (glycine N-methyltransferase)
- GPR22 (G protein-coupled receptor 22)
- GPT (glutamic--pyruvic transaminase)
- GSTK1 (glutathione S-transferase kappa 1)
- HCN4 (hyperpolarization activated cyclic nucleotide gated potassium channel 4)
- HELT (helt bHLH transcription factor)
- HMGCS2 (3-hydroxy-3-methylglutaryl-CoA synthase 2)
- HNMT (histamine N-methyltransferase)
- HSBP1L1 (heat shock factor binding protein 1 like 1)
- IL15 (interleukin 15)
- INKA2 (inka box actin regulator 2)
- KCNJ3 (potassium inwardly rectifying channel subfamily J member 3)
- KCNJ5 (potassium inwardly rectifying channel subfamily J member 5)
- KLHL33 (kelch like family member 33)
- LGALS4 (galectin 4)
- LRRC10B (leucine rich repeat containing 10B)
- LRRC4B (leucine rich repeat containing 4B)
- NPC1 (NPC intracellular cholesterol transporter 1)
- PFKFB1 (6-phosphofructo-2-kinase/fructose-2,6-biphosphatase 1)
- PHKG1 (phosphorylase kinase catalytic subunit gamma 1)
- PLA2G4E (phospholipase A2 group IVE)
- PLA2G5 (phospholipase A2 group V)
- PLXNB1 (plexin B1)
- PPIL1 (peptidylprolyl isomerase like 1)
- PPIP5K2 (diphosphoinositol pentakisphosphate kinase 2)
- PPM1K (protein phosphatase, Mg2+/Mn2+ dependent 1K)
- RET (ret proto-oncogene)
- RPL3L (ribosomal protein L3 like)
- RTN4R (reticulon 4 receptor)
- SBK2 (SH3 domain binding kinase family member 2)
- SBK3 (SH3 domain binding kinase family member 3)
- SCN4A (sodium voltage-gated channel alpha subunit 4)
- SELENBP1 (selenium binding protein 1)
- SHISA6 (shisa family member 6)
- SLC22A3 (solute carrier family 22 member 3)
- SLC27A1 (solute carrier family 27 member 1)
- SLC2A12 (solute carrier family 2 member 12)
- SLC36A2 (solute carrier family 36 member 2)
- SORD (sorbitol dehydrogenase)
- SPATA20 (spermatogenesis associated 20)
- TG (thyroglobulin)
- TMEM52 (transmembrane protein 52)
- TMEM82 (transmembrane protein 82)
- TTLL1 (TTL family tubulin polyglutamylase complex subunit L1)
- WHRN (whirlin)
- WNK2 (WNK lysine deficient protein kinase 2)
- YBX2 (Y-box binding protein 2)
